# MZF1 (myeloid zinc finger 1)

Organism: Homo sapiens
Source: ChEA3 tissue library, all tissues
Content: genes co-expressed with the factor in samples of this tissue

Co-expressed genes (300):
RTEL1-TNFRSF6B CSNK1D EME2 ZNF276 DMPK FZR1 MAP3K12 MSLNL NSUN5P1 HDAC10 RECQL4 DNASE1L2 WFIKKN1 RAB11FIP3 GGA3 FSCN2 ZNF446 RABL6 TIGD5 DUS1L RNF225 JMJD8 ACP4 P2RY11 LENG8
MC1R TMEM184A HAGHL CCDC57 TAS1R3 CUL9 PTOV1 LZTR1 MAN2C1 OR6L2P CTB-60B18.10 MAPK8IP3 SH3GLB2 LENEP GLI4 PILRB PEX39 B3GALT4 TRIM41 DNAAF8 LRRC24 TMEM259 SH2B1 MCCD1 RAB26
E4F1 SGSM2 SNRNP70 AMH TMEM120B CIMAP1A GPR179 GGCX ZNF324 TTLL3 SLFNL1 WASH6P FOXD4L4 ACADVL SPSB2 CIMAP1B CIRBP FAAP100 RCE1 QRFP SLC38A10 ZNF646 ANAPC2 RNF224 TAF1C
PAQR4 MFSD12 RHOT2 WASH5P ST3GAL2 SLC34A3 ADAMTS10 ZNF79 CCNL2 AC004980.7 MROH1 WASH2P NTN3 TSC2 ARHGDIA CFAP410 MCRIP2 TUBGCP6 MRNIP SLC25A29 ANTKMT KAZALD1 TNRC18 WDR90 ACAP3
CTU2 AJM1 KIFC2 SYMPK CIC ATN1 LRFN4 PRSS53 FAM193B IFFO1 IDUA GLIS2 C8orf82 PIGQ CGB7 BRICD5 PKD1P1 METRN KRT8P29 ZMIZ2 SRRM2 SLC33A2 SLC9A5 TNK2 MYO15B
BRAT1 TNS2 HSD17B1P1 CICP14 ZNF692 CDK10 RP11-514P8.6 FASTK AKAP8L BEST1 NISCH MED16 PRR12 LTBP3 IRF3 WDR24 RXFP4 BTBD2 ZSWIM8 MLLT6 MICALL2 ARFGAP1 LTB4R2 FREY1 ZNF865
RHBDF1 ENGASE MAPK15 DBNL INPPL1 ZNF629 RP11-958N24.1 DVL2 ABCC3 CAMTA2 SLC27A1 PKD1 PPP1R12C TAOK2 LRRC14 INTS3 STK11 MAPK11 CICP16 RAB40C CCDC78 KMT2B NRBP2 HEXIM1 ARRDC1
D2HGDH ARHGAP39 TRABD WDR6 EML3 SYNGAP1 CCDC102A MROH6 AC145212.2 PNPLA7 MIB2 SRCAP CACTIN NPDC1 HGS ZFTRAF1 PPP1R35 AL589743.1 CBFA2T2 NUMA1 DNHD1 FHIP2B ZBTB12 MAMDC4 ARFGAP2
NCOR2 PCED1A EPN1 GSTT1 DNM2 PLCH2 TMC5 MST1 LEMD2 SBF1 MED25 GPAA1 RP11-551L14.7 DOT1L ABCA7 DGKQ KAT2A SLC35B2 ULK1 ZSWIM4 PABPC1L NPEPL1 ZNF580 SGSH P2RX2
MLXIP SIN3B CLASRP INTS1 RAI1 MOGS WBP1 HSF4 RALGDS RP11-5A19.5 CROCC MAFK MSH4 PPP1R16A OSBPL7 TEDC2 REXO1 TBL3 INO80E ZNHIT2 ZNF687 CAPN15 MAST2 VPS9D1 FBRS
INTS11 CPSF1 LRWD1 LTBP4 DGCR8 PPP6R2 PTGER1 LRCH4 ECHDC2 MAVS FBRSL1 MAU2 FOXD4L3 DPP7 CCDC154 SLC25A22 SREBF1 ENOSF1 AC006014.8 PLXNB2 RHOBTB2 HDAC7 RMI2 SGSM3 RGL2
MLST8 SSBP4 RNF40 GAK RP11-309L24.4 MBD6 AMDHD2 ATP13A1 ZNF316 IQCN MGRN1 PRR25 AHSA2P PIEZO1 SPPL2B POM121C ARVCF RAB11B MINK1 AP1G2 CYTH2 SLC26A1 INPP5E SMPD3 COX20
